Set: CDC73
Organism: Saccharomyces cerevisiae
Source: YeastEnrichr library PPI Hubs BioGRID 2018
Set type: interaction partners of the named gene

Genes (73):
NAB2, RPC10, CCR4, LEO1, RPB7, STM1, CTR9, GAL11, RPB10, HHF2, HHF1, SRO9, CKB2, CDC73, RTR1, TFG1, HSP78, CHD1, MEC1, NQM1, PMA1, VMA21, RPB11, RPB4, HSC82,
BAT2, CDC19, SLT2, RPB2, SSN3, RPB9, RPC82, PDB1, TUP1, HSP104, CKB1, CDC28, GCN5, RPO26, POB3, RPB8, RTF1, SPT15, PAF1, SUA7, YEF3, RPB3, SPT16, CRT10, SSA2,
SPC98, INO80, HPR1, SRP1, SRP68, CKA1, CKA2, FOL3, RPO21, PHO4, SSB1, TAF10, DHH1, SPT5, TFG2, MMS1, RUP1, SSA1, ADH1, ATE1, TAF14, SRB5, RPB5
